PMC555753-1471-2164-6-37-S3.xls-Abba Et Al 2004-Additional File 3 High-affinity EREs Identified In ER Up-Modulated Genes
Homo sapiens, Enrichr library Rummagene signatures

Study: PMC555753
Set type: gene sets mined from supplementary tables of open-access papers
Resource: https://rummagene.com/

Labelled up (139):
ACO1 ACSL3 ADORA2A ALDH3A2 ANKRD27 ANXA9 AOPEP AR ARMCX3 ASNS ATG10 ATP6V1B1 B4GALT7 BAZ1A BBC3 BBS1 BID CA2 CACNA2D2 CARD10 CD93 CDC37L1 CELSR2 CHAD CHERP
CIC CLCN6 CLYBL COL5A1 COPE CROT CUX1 DHX34 DLG3 ECM1 ELP3 EMC9 EMILIN1 EP300 FBLN2 FBXW11 FCGRT FGFR1 FMNL1 FOS GGCX GLUL GNPAT GSE1 HIF1AN
HOXC10 HSD17B4 HSPB1 IGFBP4 IKBKB ISOC1 JADE2 JUNB KLF2 LAMP5 LAT LDLR LGALS3BP LHFPL6 LRFN4 LRP2 LRPPRC MAP7 MARCHF7 MAX MBD6 MBOAT7 MDK MECR METTL9
MIER1 MIPEP MRPL57 MUC1 MYOM2 NDN NOTCH2 NR4A1 NUCB2 OLFML3 P3H2 PARVA PDE2A PINK1 PLA1A PLAT PNMT POMP PPP3CA PSENEN RAB27B RARA RIPK3 RNASE4 RNF112
RNF123 RPL3 RPL35A RPLP1 RPS6KA2 SAP130 SDHAF3 SFPQ SH3BGR SH3GLB2 SLC25A1 SLC44A4 SLIT3 SNRPA SREBF1 SRPRA SSPN STARD10 STEAP1 STEAP1B SYTL4 TFF1 TJP3 TP53BP1 TPBG
TPT1 TPT1P8 TRIM38 TRIOBP TSPAN15 TUBGCP2 USE1 USP47 WDTC1 WWP1 XBP1 ZBTB26 ZFYVE16 ZSCAN21
